Organism: Rattus norvegicus
Source: Rat Genome Database Pathway Ontology annotations
Evidence codes: ISO sequence orthology

Genes annotated directly: ISO from SMPDB (8):
Gchfr, Cbr1, Spr, Dhfr, Pts, Gch1, Qdpr, Akr1b1

Pathway: dopa responsive dystonia pathway
A condition resulting from alterations in the metabolism of tetrahydrobiopterin (BH4), an essential cofactor for the activity of many enzymes. Diet and supplements, such as administration of L-Dopa, may diminish the outcomes of the condition.
Identifier: PW:0002105
Synonyms: dopa responsive dystonia disease pathway
Parent terms: is a dystonia pathway
